Organism: Homo sapiens
Source: Enrichr library BioPlex 2017
Set type: proteins that physically interact with the named protein or belong to its complex
Resource: http://bioplex.hms.harvard.edu/

Genes (14):
OPTN, POTEF, CRHBP, NAB2, EXOC1, HAO2, SYNC, GRAP2, IKBIP, SAMD4A, PIGT, ERP44, CORO6, ABI2

Set: TNIP1
